Organism: Homo sapiens
Source: DISEASES (Jensen lab), knowledge channel; confidence from 1 to 5

Genes annotated directly (6):
- ACTG1 (actin gamma 1): confidence 2, AmyCo
- KRT1 (keratin 1): confidence 4, AmyCo
- LGALS7 (galectin 7): confidence 2, AmyCo
- ACTB (actin beta): confidence 2, AmyCo
- KRT14 (keratin 14): confidence 4, AmyCo
- KRT5 (keratin 5): confidence 4, AmyCo | confidence 5, MedlinePlus

Genes annotated directly: confidence 5, MedlinePlus (6):
IKBKG NLRP1 POFUT1 POGLUT1 PSENEN PTPN22

Term: ICD10:L8
